Organism: Mus musculus
Source: miEAA, miRTarBase mature

microRNAs (4):
mmu-miR-1960, mmu-miR-3473c, mmu-miR-3473d, mmu-miR-674-5p

microRNA set: Pla2g4b
